# hyperlysinemia

Organism: Rattus norvegicus
Source: Alliance of Genome Resources disease annotations
Evidence codes: IEA electronic annotation

An amino acid metabolic disorder that involves an abnormal increase of lysine in the blood.

Associated genes (1):
- Aass (aminoadipate-semialdehyde synthase): implicated via orthology, IEA based on AASS (Hsa)

Identifier: DOID:9274
Synonyms: AASS-related disorder; familial hyperlysinemia; familial hyperlysinemias; hyperlysinemias; hyperlysinemia type I; Hyperlysinuria With Hyperammonemia
Parent terms: is a Metabolic Brain Diseases, Inborn; is a amino acid metabolic disorder
